# cysteine-tRNA ligase activity

Organism: Arabidopsis thaliana
Source: Gene Ontology annotations
Aspect: molecular function
Evidence codes: IBA biological aspect of ancestor; IEA electronic annotation; ISS sequence or structural similarity

Catalysis of the reaction: ATP + L-cysteine + tRNA(Cys) = AMP + diphosphate + L-cysteinyl-tRNA(Cys).

Genes annotated directly (3):
- AT3G56300 (Cysteinyl-tRNA synthetase, class Ia family protein): enables, IEA; IBA
- AT5G38830 (Cysteinyl-tRNA synthetase, class Ia family protein): enables, IEA; IBA
- SYCO ARATH (Cysteinyl-tRNA synthetase, class Ia family protein): enables, IEA; ISS; IBA

Identifier: GO:0004817
Synonyms: cysteinyl-tRNA synthetase activity
Parent terms: is a aminoacyl-tRNA ligase activity
